Organism: Xenopus tropicalis
Source: Gene Ontology annotations
Aspect: biological process
Evidence codes: IEA electronic annotation

Genes annotated directly (1):
- atm (ATM serine/threonine kinase): acts upstream of or within, IEA

GO term: positive regulation of telomere maintenance via telomere lengthening
Any process that activates or increases the frequency, rate or extent of telomere maintenance via telomere lengthening.
Identifier: GO:1904358
Synonyms: up regulation of telomere maintenance via telomere lengthening; up-regulation of telomere maintenance via telomere lengthening; upregulation of telomere maintenance via telomere lengthening
Parent terms: is a positive regulation of telomere maintenance; is a regulation of telomere maintenance via telomere lengthening
Regulates: positively regulates telomere maintenance via telomere lengthening
